# long-chain fatty acid biosynthetic process

Organism: Pseudomonas aeruginosa PAO1
Source: Gene Ontology annotations
Aspect: biological process
Evidence codes: IBA biological aspect of ancestor; IDA direct assay

The chemical reactions and pathways resulting in the formation of a long-chain fatty acid. A long-chain fatty acid has an aliphatic tail containing 13 to 22 carbons.

Genes annotated directly (1):
- PA0845 (neutral ceramidase): involved in, IDA PMID:9603946; IBA

Identifier: GO:0042759
Synonyms: long-chain fatty acid anabolism; long-chain fatty acid biosynthesis; long-chain fatty acid formation; long-chain fatty acid synthesis
Parent terms: is a long-chain fatty acid metabolic process; is a fatty acid biosynthetic process
